Disease: Smith-McCort dysplasia 1
Species: Xenopus laevis
Database: Alliance of Genome Resources disease annotations
Description: A Smith-McCort dysplasia that is characterized by short limbs and a short trunk with a barrel-shaped chest and has material basis in homozygous or compound heterozygous mutation in the DYM gene (607461) on chromosome 18q21.
Identifier: DOID:0081270
Synonyms: SMC1
Parent terms: is a Smith-McCort dysplasia
Evidence codes: IEA electronic annotation

Associated genes (1):
- dym.L (dymeclin L homeolog): implicated via orthology, IEA based on DYM (Hsa)
